Organism: Mus musculus
Source: Alliance of Genome Resources disease annotations
Evidence codes: IEA electronic annotation; TAS traceable author statement

Associated genes (10):
- Bmp4 (bone morphogenetic protein 4): implicated via orthology, IEA based on BMP4 (Hsa)
- Eda (ectodysplasin-A): implicated via orthology, IEA based on EDA (Hsa)
- Tspear (thrombospondin type laminin G domain and EAR repeats): implicated via orthology, IEA based on TSPEAR (Hsa)
- Wnt10a (WNT family member 10A): implicated via orthology, IEA based on WNT10A (Hsa)
- Pax9 (paired box 9): implicated, TAS (Pax9<tm1Hpt>) PMID:16236760; TAS PMID:16236760 | implicated via orthology, IEA based on PAX9 (Hsa)
- Wnt10b (WNT family member 10B): implicated via orthology, IEA based on WNT10B (Hsa)
- Grem2 (gremlin 2, DAN family BMP antagonist): implicated via orthology, IEA based on GREM2 (Hsa)
- Bmp2 (bone morphogenetic protein 2): implicated via orthology, IEA based on BMP2 (Hsa)
- Lrp6 (low density lipoprotein receptor-related protein 6): implicated via orthology, IEA based on LRP6 (Hsa)
- Msx1 (msh homeobox 1): implicated, TAS (Msx1<tm1Rilm>) PMID:7914451; TAS (Msx1<tm1Bero>) PMID:9256350 | implicated via orthology, IEA based on MSX1 (Hsa)

Further genes annotated to more specific terms (19):
Edar Cst6 Edaradd Dkk1 Pitx2 Shh Kdf1 Traf6 Antxr1 Lef1 Ikbkg Trp63 Mmp9 Polr3a Polr3gl Nfkbia Mmp13 Hmgn2 Gli3

Disease: tooth agenesis
A tooth disease characterized by failure to develop one or more missing teeth.
Identifier: DOID:0050591
Synonyms: familial tooth agenesis; hypodontia; oligodontia; reduced number of teeth; selective tooth agenesis
Parent terms: is a Tooth Abnormalities
Child terms with annotated genes: ADULT syndrome (1); anodontia (21)
